Organism: Homo sapiens
Source: miEAA, GO Annotations indirect mature

microRNAs (4):
- hsa-miR-200b-3p
- hsa-miR-27b-3p
- hsa-miR-320a-3p
- hsa-miR-98-5p

microRNA set: mitochondrial mRNA surveillance (GO:0035946)
